NFIC (nuclear factor I C)
Homo sapiens, ChEA3 tissue library, liver

Content: genes co-expressed with the factor in samples of this tissue

Co-expressed genes (300):
ZBTB7A, TNS2, MBD6, ARHGAP35, PRR12, EVL, ADCY1, ASB13, CD99L2, H6PD, PGR, SYNPO, ATOH8, HNRNPH1P1, TSHZ1, BCAS3, SYMPK, HIPK2, GGT5, PRLR, MLLT1, HIP1, RP11-124L9.2, KCNB1, SLC25A23,
PNPLA2, CYB561A3, TOB2, ERGIC1, AR, TNRC18P1, CYP4F11, CELSR2, ACACB, THSD4, TRPS1, TACR1, TBC1D9, ANKHD1-EIF4EBP3, RP11-557C9.1, CTD-2046J7.1, CUX2, BRIX1P1, ESR1, ZHX3, HNRNPA1P14, RXRA, RP11-575N15.1, GPR139, CST9,
CPN2, USP17L19, CTD-2008P7.6, NKAIN1, RANBP10, NFE2L1, BRD4, SRCAP, ZNF862, MYH14, RP11-88E18.1, STEAP3, CES1, PXDNL, LDLRAD4, PCDHB17P, RDH5, GRAMD4P8, ITIH6, TRIM56, MCCC2, NFIX, KANK2, RP11-810K23.10, RARA,
SARM1, MT-ND5, MAOA, MLXIPL, C4A, CYP8B1, EPN1, AGFG2, CYP4F22, MT-ND6, RP11-106M3.5, CYP4B1, HOXB13, REPS2, HCAR1, LYNX1, TSKU, MAPT, PCDHB8, AC103563.2, SETD1B, SPEN, SREBF1, HIVEP3, FITM2,
HYAL1, RP11-16O13.1, PCDHGA3, TMT1B, ABCD2, WASF5P, CLUH, SRCIN1, TNS1, SERPING1, FYCO1, MAPRE3, RP11-5A19.5, C1orf226, GFOD2, TFR2, ALDH4A1, SPDYE16, PDE4DIP, F8A1, LRP5, AKT2, SLC16A2, AC103563.3, ERBB4,
PTMS, EZHIP, GFRA1, SPANXB1, C4B, DACH1, PKD1, SLC47A2, FGFRL1, TSHZ2, GATA3, ABCC9, C1QTNF1, EPHX1, GPR153, PCDHB11, ZBTB7B, PNKD, PURA, DPP9, ZCCHC24, MOCS1, ELAPOR1, NHERF2, ETNK2,
BPTF, ITGA7, IRX5, CASZ1, AC012513.4, ITPK1, RP11-407P15.2, SPDYE3, SNRNP70, ZC3H13, TNRC6A, ABCA5, INSR, MTSS2, PSD4, PPL, NPIPB5, TNS3, RP11-644F5.10, SPATC1, RP11-71B7.1, CBX7, SETD7, ABLIM3, KLF15,
PITPNM2, MAN2B2, APBB2, TSC2, FAM120A, C1RL, ABLIM2, CRAT, GPC1, SNED1, TRIM26, CAMK1D, NUDT16, RGS22, RP11-274B21.2, BCL2, NUMBL, GRINA, MT-ATP6, RETSAT, CTD-2228K2.1, SLC27A1, CAMKK2, C3, CHCHD3P1,
ACSM2B, NCKAP5, PCDHB6, PRR36, RREB1, USF2, SDK2, POLR2J3, ST6GAL1, PCDHB4, SUPT6H, KLHDC7A, PNPO, HTR2C, ZBED3, ZC3H7B, MGRN1, NDST4, CREBBP, NFIA, HECW1, PHYKPL, MT-ND2, ABHD2, TMEM198B,
NOS1AP, ANKH, NAA11, OLFM2, PCDHGA5, ACSM2A, LLNLR-304A6.2, GATAD2B, GAA, ATXN7L1, ABCB8, EDN2, SNX18P14, ANO1, LPIN1, ABCC3, AUTS2, SLC66A2, UBAP1L, ANKRD24, MAP2K7, TRIM66, PPARA, LIMS2, NBPF19,
AGPAT3, PEX26, ATP2B2, KMT2D, CHST1, CNOT12, ZNF609, FADS3, CNDP2, ZFYVE28, BCRP9, PLXNB2, PRODH, CES2, PLEKHA6, CYP4F3, CYP4F32P, AL354822.1, PLIN4, ZC3H4, EMP2, TLE5, MTCL1P1, CTIF, CASKIN2,
OAF, PRKACA, CGNL1, ADAMTS7P1, KCND3, GNAO1, MT-ND1, ZNF415P1, STARD8, SYT7, ABCA2, TIPE1, DPRXP4, SLC25A22, RP11-58O3.1, CLU, ABTB2, IQSEC1, MZF1, MTCO1P48, DYNLL2, AOX1, BRINP3, KB-1562D12.2, ZNF107
